Organism: Rattus norvegicus
Source: Rat Genome Database disease ontology annotations
Evidence codes: ISO sequence orthology

Genes annotated directly (2):
- Csnk2b (casein kinase 2 beta): ISO from OMIM; ISO from ClinVar PMID:11574463
- P4htm (prolyl 4-hydroxylase, transmembrane): ISO from ClinVar PMID:25741868

Disease: POIRIER-BIENVENU NEURODEVELOPMENTAL SYNDROME
A neurologic disorder characterized in most cases by early-onset seizures and variably impaired intellectual development .
Identifier: DOID:9002536
Synonyms: CSNK2B-RELATED CONDITION; CSNK2B-RELATED INTELLECTUAL DISABILITY WITH OR WITHOUT EPILEPSY; POBINDS
Parent terms: is a intellectual disability; is a epilepsy; is a Neurodevelopmental Disorders
